Compound: Methylthioadenosine
Species: Homo sapiens
Database: DSigDB
Evidence: text mining of abstracts

Genes named with it (3):
- KLK8 (kallikrein related peptidase 8): PMID 21683167, 24148083, 24794680, 21197954, 21197954
- PYGB (glycogen phosphorylase B): PMID 22931458, 22349226, 21683167, 23050701, 23285211, 24794680
- CNPY2 (canopy FGF signaling regulator 2): PMID 21301207, 22345506, 24148083, 24148083, 22252602, 22252602
